microRNA: hsa-miR-30e-3p (part 2 of 2)
Species: Homo sapiens
Database: DIANA-TarBase v9

Targets supported by PAR-CLIP, continued:
ELK3, ELK4, ELOA, ELOF1, ELOVL6, ELP1, ELP3, ELP5, EMB, EMC4, EMG1, EMILIN2, EML4, EMSY, ENAH, ENC1, ENO1, ENOX1, ENSA, ENSG00000241489, ENSG00000249209, ENSG00000250644, ENSG00000274874, ENSG00000284292, ENSG00000285304,
ENTPD6, EP400, EPAS1, EPB41L4A, EPC1, EPCAM, EPHA2, EPHB2, EPM2AIP1, EPN1, EPN2, EPPK1, EPRS1, EPS15, ERBB2, ERBB3, ERC1, ERCC3, ERCC4, ERLIN1, ERLIN2, ERO1A, ERP29, ESCO2, ESD,
ESF1, ESPL1, ESRRA, ESYT1, ETF1, ETFRF1, ETNK1, ETS2, ETV3, ETV4, ETV5, EXOC1, EXOC6B, EXOC7, EXOC8, EXOSC9, EXT2, EXTL3, EYA2, EZH2, EZR, F11R, F2RL1, FADS2, FAM107B,
FAM111A, FAM120A, FAM171A1, FAM50A, FAM53C, FAM8A1, FANCD2, FANCE, FANCM, FARSA, FASTK, FASTKD4, FAT1, FBRS, FBRSL1, FBXL18, FBXL5, FBXO34, FBXO5, FBXW2, FBXW8, FCER2, FCHO2, FCHSD2, FDPS,
FDXR, FECH, FEM1A, FEM1B, FERRY3, FGFR1OP2, FGFR2, FGFRL1, FHIP1A, FHIP1B, FHIP2B, FIGN, FIZ1, FKBP11, FKBP15, FKBP5, FKBP8, FKTN, FLII, FLNB, FLNC, FLVCR1, FMN1, FMNL1, FMR1,
FNBP1, FNBP4, FOSL2, FOXA1, FOXJ1, FOXJ2, FOXK1, FOXN2, FOXO3, FOXR2, FOXRED1, FOXRED2, FRAT1, FRS2, FRZB, FTH1, FTL, FUCA1, FXR1, FZD1, FZD3, FZD7, G6PD, GAA, GABARAPL1,
GABPB1, GABRQ, GAL, GALNT10, GALNT11, GALNT2, GALNT5, GALNT7, GAP43, GAPDH, GAREM1, GARRE1, GAS2L3, GAS7, GATA2, GBA1, GBP1, GCC1, GCN1, GDE1, GDI1, GEMIN5, GFM1, GFUS, GGA1,
GGA3, GGNBP2, GIGYF1, GINS1, GINS2, GINS3, GJB3, GJC1, GLB1L3, GLG1, GLIS2, GLO1, GLS, GLT8D1, GLUD1, GLUD2, GLUL, GLYR1, GM2A, GNA12, GNAI3, GNAS, GNE, GNL1, GNL3,
GNL3L, GNPDA2, GOLGA2, GOLGA7, GOLM1, GOLT1B, GON4L, GORASP1, GOSR1, GOT1, GOT2, GPAA1, GPAT4, GPATCH11, GPATCH8, GPBP1, GPC1, GPC4, GPC6, GPCPD1, GPI, GPLD1, GPR63, GPR83, GPRC5A,
GPS1, GPS2, GPT2, GPX8, GRAMD1A, GRB2, GREB1L, GREM1, GRHPR, GRIA3, GRIPAP1, GRK2, GRN, GRSF1, GSN, GSPT1, GTF2A1, GTF2F1, GTF2H2C, GTF2I, GTF3C1, GTF3C3, GTSE1, GUCD1, GXYLT1,
H1-4, H2AC12, H2AC20, H2AC21, H2AX, H2BC11, H3-3B, H3C10, HACD3, HADH, HADHA, HAPSTR1, HARS1, HARS2, HAUS3, HBS1L, HCCS, HCFC1, HCN3, HDAC2, HDAC7, HDGF, HDGFL2, HDLBP, HEBP2,
HEG1, HELLS, HELZ2, HEPHL1, HERC3, HERPUD1, HEXIM1, HGS, HIF1A, HIP1, HIST1H3B, HIVEP2, HIVEP3, HLA-A, HLA-B, HLA-F, HMCES, HMG20A, HMGA2, HMGB2, HMGCS1, HMGN1, HMGXB4, HMMR, HNF1B,
HNRNPA2B1, HNRNPAB, HNRNPC, HNRNPD, HNRNPF, HNRNPH1, HNRNPR, HNRNPU, HNRNPUL1, HOMER2, HOOK1, HOXA11, HOXA9, HOXB13, HOXB6, HPS6, HS1BP3, HSD17B4, HSP90AB1, HSP90B1, HSPA13, HSPA2, HSPA5, HSPA8, HSPA9,
HSPBAP1, HSPG2, HUWE1, HYCC2, HYPK, IARS1, ICE1, ID1, IDH3A, IER2, IFI44L, IFT46, IFT54, IGF2BP2, IGF2BP3, IGF2R, IGFBP4, IKZF3, IL17RA, IL17RE, IL27RA, IL6R, ILF3, ILK, IMPA2,
IMPDH1, IMPDH2, INCENP, INIP, INO80, INO80C, INO80E, INPP5D, INPPL1, INSIG1, INTS1, INTS14, INTS3, INTS4, IP6K1, IP6K2, IPO7, IQCE, IQGAP1, IRAK1, IRF2BP2, IRF2BPL, IRF5, IRS1, IRX3,
IRX5, ISCU, IST1, ISY1-RAB43, ITGA3, ITGA4, ITGA5, ITGAE, ITGAV, ITGB2, ITGB4, ITM2C, ITPK1, ITPR3, ITPRID2, ITPRIPL2, JADE2, JAK1, JAZF1, JMJD8, JPH1, JPT2, JUN, JUNB, KANK2,
KANK3, KANSL1, KARS1, KAT2A, KAT5, KAT6A, KBTBD2, KCMF1, KCND1, KCNH3, KCNH6, KCNJ16, KCNS3, KCTD1, KCTD15, KCTD20, KCTD7, KDELR2, KDF1, KDM4B, KDM5B, KDM6B, KHDC4, KHDRBS1, KHSRP,
KIAA0930, KIAA1191, KIAA1586, KIAA1671, KIF15, KIF18A, KIF18B, KIF1B, KIF1C, KIF23, KIF2C, KIF3A, KIF3B, KIF3C, KIF4A, KIFBP, KIFC3, KIRREL1, KLF11, KLF13, KLF5, KLHDC3, KLHDC4, KLHL23, KLHL26,
KLHL28, KLHL42, KLK4, KMT2A, KMT2C, KNL1, KNOP1, KNSTRN, KPNA1, KRAS, KREMEN1, KRI1, KRT10, KRT19, KRT7, KRT8, KRT80, KTN1, LAMB3, LAMC2, LAMC3, LANCL1, LAPTM4A, LAPTM4B, LARP4,
LARP6, LARS1, LASP1, LATS1, LBH, LBR, LCOR, LCORL, LCP1, LDHA, LDLR, LEMD3, LENG1, LEPROTL1, LETM1, LETMD1, LGMN, LHX2, LHX3, LIF, LIG4, LIMA1, LIMK2, LIN52, LIN7C,
LIN9, LLGL1, LLGL2, LMAN2, LMNA, LMNB1, LMNB2, LMO3, LMTK2, LMX1B, LNPK, LOC112694756, LOC128125822, LOXHD1, LOXL2, LPCAT1, LPGAT1, LPL, LPP, LRATD1, LRATD2, LRBA, LRP10, LRP12, LRP5,
LRRC3, LRRC41, LRRC47, LRRC56, LRRC57, LRRC58, LRRC59, LRRC8B, LRRC8D, LSM1, LSM10, LSM14A, LSR, LTAP1, LTBR, LUZP1, LYRM2, LYSMD3, LZTR1, M6PR, MACIR, MAD1L1, MAF, MAF1, MAFF,
MAFG, MAGI3, MAGOH, MAK16, MAL2, MALT1, MANF, MAP2, MAP2K1, MAP2K2, MAP2K3, MAP2K7, MAP3K1, MAP3K11, MAP3K14, MAP3K19, MAP3K2, MAP3K3, MAP3K5, MAP3K7, MAP3K9, MAP4K3, MAP4K4, MAP4K5, MAP7,
MAP7D1, MAPK11, MAPK7, MAPK8IP3, MAPKAP1, MAPKAPK2, MAPKAPK3, MARCKSL1, MARCO, MARK1, MARK2, MARK4, MARVELD2, MARVELD3, MAST2, MAST3, MAST4, MASTL, MATN2, MAX, MAZ, MBD1, MBD2, MBD3, MBD6,
MBTPS1, MCL1, MCM2, MCM3, MCM3AP, MCM4, MCM5, MCM7, MCM8, MCMBP, MCOLN2, MDH2, MDK, MDM4, MEAF6, MECP2, MECR, MED11, MED14, MED21, MED24, MED25, MED26, MEF2D, MEGF8,
MELK, MEPCE, METAP1, METRN, METTL13, METTL16, METTL24, METTL9, MEX3A, MEX3C, MFAP1, MFAP3, MFAP3L, MFHAS1, MFN2, MFSD2A, MGA, MGAT1, MGAT4B, MGAT5B, MGLL, MGME1, MGRN1, MIA3, MICAL3,
MICALL1, MICALL2, MICOS13, MICU2, MID1IP1, MIDEAS, MIER1, MIER2, MINAR2, MINK1, MISP, MKI67, MKKS, MKLN1, MKNK2, MKRN1, MLF2, MLLT1, MLST8, MMP24, MMS22L, MNT, MOB1A, MOB1B, MOB4,
MOGS, MORF4L1, MORF4L2, MPHOSPH10, MPHOSPH8, MPZL1, MRC2, MRFAP1, MRGBP, MRM2, MRPL15, MRPL19, MRPL2, MRPL33, MRPL38, MRPL40, MRPL54, MRPL57, MRPL58, MRPS10, MRPS2, MRPS22, MRPS23, MRPS28, MRPS30,
MRPS34, MRPS35, MRPS7, MRRF, MRTFB, MS4A1, MSH6, MSI1, MSMO1, MSN, MT-ATP6, MT-CO2, MT-CYB, MT-ND6, MTAP, MTBP, MTCH2, MTCL1, MTFR1L, MTHFD1L, MTMR3, MTPN, MTRFR, MTSS2, MTX3,
MUC1, MUC5B, MUC6, MUL1, MUTYH, MYADM, MYBL2, MYCBP, MYCL, MYH14, MYH4, MYH7B, MYL9, MYLIP, MYLK, MYO1B, MYO1C, MYO1E, MYO1H, MYO5B, MYO9B, MYORG, N4BP1, NAA10, NAA16,
NAA50, NACC1, NACC2, NAIF1, NAP1L1, NBAS, NBN, NBR1, NCAPH, NCAPH2, NCBP3, NCDN, NCEH1, NCK1, NCKAP5L, NCLN, NCMAP, NCOA4, NCOA6, NCOA7, NCOR2, NCSTN, NDC80, NDE1, NDFIP2,
NDRG1, NDST1, NDST4, NDUFA11, NDUFA13, NDUFA2, NDUFB10, NDUFB11, NDUFB2, NDUFB3, NDUFB6, NDUFB9, NDUFC1, NDUFS5, NDUFV1, NECTIN1, NEDD4, NEDD8, NEK2, NEK4, NEK8, NELFA, NELFCD, NELFE, NEMF,
NEMP1, NES, NEURL1B, NEURL4, NF2, NFAT5, NFATC1, NFE2L1, NFE2L2, NFIB, NFIC, NFIL3, NFIX, NFKBIA, NFKBIB, NFXL1, NFYA, NFYC, NGLY1, NHLRC2, NIBAN2, NIN, NIP7, NIPSNAP2, NKAP,
NKAPD1, NKD1, NKIRAS2, NKRF, NLGN2, NLRP2, NMD3, NMT1, NOC2L, NOC3L, NOL10, NOL4L, NOL9, NOLC1, NOM1, NOMO1, NOMO2, NONO, NOP14, NOP2, NOP56, NOS1AP, NOSTRIN, NPAT, NPC1,
NPLOC4, NPM1, NPNT, NPTX1, NR1D2, NR1H2, NR2F2, NR4A1, NR4A2, NRDE2, NRG4, NRTN, NSMCE2, NSMCE4A, NSMF, NSUN4, NT5C2, NT5DC3, NTN1, NTSR1, NUCB1, NUCKS1, NUCLEOLIN, NUDCD1, NUDCD2,
NUDCD3, NUDT21, NUDT22, NUDT3, NUDT5, NUMA1, NUP205, NUP210, NUP50, NUP58, NUP85, NUSAP1, NUTF2, NXF1, NXN, NXT2, OAS3, OASL, OAZ2, OCLN, ODC1, ODF2, OGFOD3, ONECUT2, OPN3,
OR56A4, ORC1, ORMDL3, OSBPL1A, OSBPL2, OSBPL9, OST4, OTUD7B, OTULIN, OTX1, OXSR1, P2RY10, P4HB, PABIR1, PABPC4, PACSIN2, PAF1, PAFAH1B2, PAICS, PAK4, PAK6, PALB2, PALM, PALS1, PAN3,
PANX2, PAPSS2, PAQR3, PARD6B, PARK7, PARP1, PARP2, PATJ, PATL1, PAWR, PAXIP1, PBRM1, PCBD1, PCBP1, PCBP2, PCBP4, PCDHGA12, PCDHGB3, PCGF3, PCMTD2, PCNA, PCNT, PCNX1, PCNX3, PCSK5,
PCYT1A, PDAP1, PDCD2L, PDCD4, PDCD6, PDCL3, PDE12, PDE7A, PDGFB, PDHB, PDHX, PDIA4, PDIA6, PDLIM7, PDP1, PDP2, PEA15, PEDS1, PEG10, PELO, PELP1, PER2, PES1, PEX10, PEX11B,
PEX26, PEX3, PFDN2, PFDN4, PFKL, PFKP, PGAM5, PGAP2, PGD, PGGHG, PGM1, PGRMC1, PHACTR4, PHB1, PHB2, PHF1, PHF13, PHF2, PHF8, PHLDA3, PHRF1, PHTF2, PI15, PI4K2B, PIAS4,
PIEZO1, PIGA, PIGS, PIGU, PIGW, PIM1, PIP4K2C, PIP4P1, PIP5K1A, PIP5K1C, PISD, PITPNM1, PITX2, PJA2, PKN1, PKP3, PLA2G12A, PLA2G2C, PLAG1, PLAUR, PLCB3, PLCL2, PLCXD1, PLCXD2, PLD3,
PLEKHA4, PLEKHB2, PLEKHF2, PLK4, PLOD2, PLP2, PLXNB1, PLXNB2, PM20D2, PMAIP1, PMEPA1, PNISR, PNMA1, PNN, PNPLA2, PNPLA6, PNPLA8, PNPT1, POC1B-GALNT4, PODXL2, POFUT1, POGK, POGZ, POLD1, POLDIP2,
POLE, POLE3, POLG, POLI, POLR1A, POLR1C, POLR2A, POLR2B, POLR2E, POLR3C, POMGNT2, POMK, POMP, POU2F2, PPAN, PPARGC1A, PPARGC1B, PPAT, PPIB, PPID, PPM1A, PPM1G, PPP1CB, PPP1CC, PPP1R15A,
PPP1R15B, PPP1R2, PPP1R26, PPP1R37, PPP1R8, PPP2CB, PPP2R5C, PPP3CA, PPP3R1, PPP4C, PPP4R2, PPP4R3A, PPP6R3, PPRC1, PPT2, PRC1, PRCC, PRDM4, PRDX1, PRDX3, PRDX4, PRDX6, PRELID3B, PREPL, PRKACB,
PRKAR2A, PRKCD, PRKCSH, PRKD2, PRKRIP1, PRNP, PROCR, PRP4K, PRPF18, PRPF19, PRPF31, PRPF38B, PRPF4, PRPF6, PRR12, PRR5-ARHGAP8, PRRC2B, PRRT1B, PRSS23, PRSS8, PRUNE1, PSAT1, PSMA7, PSMB3, PSMB4,
PSMB6, PSMB7, PSMC2, PSMC3IP, PSMC5, PSMD1, PSMD11, PSMD12, PSMD14, PSMD6, PSMD7, PSMD9, PSME1, PSME3, PSME4, PSMF1, PSPH, PSTPIP2, PTBP1, PTCD1, PTCH2, PTGES3L-AARSD1, PTGFRN, PTGR1, PTK7,
PTMA, PTMS, PTOV1, PTPA, PTPN1, PTPN11, PTPN13, PTPN18, PTPN2, PTPN23, PTPN4, PTPRB, PTPRF, PTPRG, PTPRN2, PTPRS, PTTG1, PUM1, PUM2, PVR, PXDC1, PXDN, PXN, PYGL, PYM1,
QARS1, QPCTL, QSOX2, QTRT2, R3HCC1, R3HDM1, R3HDM2, RAB10, RAB11A, RAB11B, RAB11FIP1, RAB11FIP4, RAB14, RAB21, RAB22A, RAB23, RAB29, RAB2A, RAB35, RAB3A, RAB3IL1, RAB5IF, RAB6A, RAB6C, RABEP1,
RABGEF1, RABL6, RACGAP1, RAD1, RAD18, RAD51, RAD51AP1, RAD51C, RAD9A, RAF1, RALBP1, RALGAPA1, RALGAPB, RALGDS, RALY, RAN, RANBP1, RANBP10, RANBP3, RANBP9, RAP1GAP, RAP1GAP2, RAP1GDS1, RAP2B, RAPH1,
RARA, RARB, RARG, RASA1, RASL11A, RASSF3, RASSF7, RAVER1, RB1, RBM12, RBM12B, RBM15, RBM15B, RBM17, RBM19, RBM23, RBM25, RBM27, RBM33, RBM34, RBM42, RBM5, RBMX, RBPJ, RC3H1,
RCBTB2, RCCD1, RCE1, RCOR1, RDH11, RECQL4, REEP3, REEP5, RERE, REST, RETSAT, REV1, RFC4, RFK, RFX3, RFX5, RGL3, RGMA, RGP1, RGS1, RGS16, RHBDD3, RHOA, RHOF, RHOU,
RHOV, RIC1, RIF1, RIGI, RIPK1, RIPK2, RIPK4, RIPOR1, RLIM, RMI1, RNASEK-C17orf49, RND2, RNF113A, RNF123, RNF126, RNF130, RNF145, RNF157, RNF168, RNF169, RNF181, RNF185, RNF215, RNF217, RNF25,
RNF26, RNF4, RNF40, RNF8, RNMT, RNPS1, ROR1, RORA, RPA1, RPA2, RPAP2, RPF1, RPL13, RPL14, RPL15, RPL18, RPL22L1, RPL23, RPL26, RPL27A, RPL28, RPL3, RPL35A, RPL37A, RPL38,
RPL39, RPL4, RPLP1, RPN2, RPRD1A, RPRD1B, RPS12, RPS14, RPS15A, RPS18, RPS25, RPS27L, RPS28, RPS3, RPS7, RPTOR, RRBP1, RRM2, RRP1, RRP36, RSBN1L, RSF1, RSL1D1, RSPRY1, RTCB,
RTF1, RTF2, RTN4R, RTRAF, RUSC1, RUSF1, RUVBL1, RXRA, RXRB, S100A10, S100A11, S100A6, SAMD4B, SAP30BP, SAPCD2, SARS1, SART1, SART3, SAT2, SBF1, SBK1, SBNO1, SBNO2, SCAF1, SCAF4,
SCAMP3, SCAP, SCD, SCML2, SCRN1, SCYL1, SCYL3, SDAD1, SDC1, SDC3, SDC4, SDE2, SDF2, SDF4, SDHAF2, SEC11A, SEC11C, SEC14L1, SEC24A, SEC24C, SEC61A1, SEC62, SECISBP2L, SEL1L3, SELENOK,
SELENON, SENP1, SENP3, SEPTIN11, SEPTIN2, SEPTIN6, SEPTIN9, SERBP1, SERINC1, SERP1, SERPINB1, SERPINB5, SERPINE2, SERTAD2, SERTAD3, SESN2, SET, SETD1A, SETD1B, SETD5, SETD7, SETX, SEZ6, SF1, SF3A1,
SF3A2, SF3A3, SF3B6, SFPQ, SFSWAP, SFT2D2, SFXN1, SGK3, SGTA, SH2D3A, SH2D4A, SH3BP2, SH3BP4, SH3GL1, SH3PXD2A, SH3PXD2B, SHANK3, SHARPIN, SHC1, SHC4, SHFL, SHISA5, SHMT2, SHOC2, SHTN1,
SIAH1, SIAH2, SIGMAR1, SIK1, SIK3, SIPA1L1, SIX4, SLC10A3, SLC10A5, SLC12A6, SLC15A4, SLC16A1, SLC16A12, SLC16A3, SLC24A2, SLC25A11, SLC25A17, SLC25A23, SLC25A25, SLC25A32, SLC25A39, SLC25A5, SLC26A11, SLC26A2, SLC27A4,
SLC35A2, SLC35A5, SLC35E2B, SLC35F6, SLC35H1, SLC38A5, SLC39A10, SLC39A14, SLC39A6, SLC3A2, SLC41A1, SLC41A3, SLC48A1, SLC4A2, SLC5A3, SLC60A2, SLC61A1, SLC6A7, SLC71A1, SLC71A2, SLC7A1, SLC7A3, SLC7A5, SLC7A6OS, SLCO3A1,
SLTM, SMAD2, SMAD4, SMAD5, SMARCA1, SMARCC2, SMARCE1, SMC1A, SMC2, SMC3, SMC4, SMG7, SMIM12, SMIM13, SMIM15, SMNDC1, SMPD4, SMPDL3B, SMTN, SMUG1, SMURF2, SMYD2, SNAI1, SNAPC1, SNAPC3,
SNAPC5, SNRPD1, SNRPD3, SNU13, SNX12, SNX16, SNX19, SNX27, SNX31, SNX8, SNX9, SOAT1, SOCS7, SON, SORBS3, SOX5, SP3, SPAG5, SPART, SPATA13, SPATA2, SPATC1L, SPATS2, SPCS1, SPECC1L,
SPIN1, SPINDOC, SPOCK2, SPPL3, SPR, SPRYD4, SPTLC1, SRCAP, SREBF1, SREK1IP1, SRF, SRGAP2, SRI, SRP14, SRP68, SRPK2, SRPRB, SRRM1, SRRT, SRSF10, SRSF11, SRSF4, SRSF8, SSB, SSH1,
SSNA1, SSR4, SSRP1, SSU72, SSX2IP, ST14, STAG1, STAG2, STARD13, STARD7, STAT2, STAT3, STAU1, STAU2, STC2, STIL, STIP1, STK11, STK38L, STK40, STMN1, STMP1, STON1-GTF2A1L, STT3A, STX11,
STX1B, SUB1, SUCLA2, SUDS3, SUGP1, SUGT1, SUMF2, SUPT20H, SUPT4H1, SURF4, SUZ12, SWAP70, SYAP1, SYDE1, SYMPK, SYNCRIP, SYNE2, SYNGAP1, SYNJ2BP, SYNRG, SYS1, SYT4, SYVN1, SZRD1, TAB3,
TACC1, TACC2, TACC3, TACO1, TACSTD2, TADA3, TAF1, TAF11, TAF15, TAF1D, TAF5, TAF6, TAF9, TAGLN, TAGLN2, TANC1, TAOK2, TAP2, TARS1, TARS2, TASOR2, TATDN2, TAX1BP3, TBC1D1, TBC1D10B,
TBC1D15, TBC1D20, TBC1D22A, TBC1D24, TBC1D4, TBK1, TBL1X, TBL2, TBX3, TCF20, TCF3, TCF4, TCF7L1, TCOF1, TECPR1, TENT2, TERF1, TERF2IP, TET3, TEX261, TFAM, TFAP2A, TFCP2, TFDP2, TFE3,
TFG, TFPI, TGFBRAP1, TGM2, TGOLN2, THADA, THAP1, THAP12, THAP4, THOC2, THOC6, THUMPD1, TICAM1, TIGD7, TIMELESS, TIMM21, TIMM22, TIMM8A, TIMMDC1, TIMP1, TIMP2, TINCR, TJAP1, TJP3, TK2,
TKT, TLCD3A, TLE3, TLN1, TLNRD1, TM2D2, TM4SF1, TM9SF2, TM9SF4, TMA7, TMBIM6, TMCC2, TMCO1, TMCO5A, TMED10, TMED2, TMED3, TMED5, TMED7, TMEM123, TMEM126A, TMEM131L, TMEM161A, TMEM185B, TMEM192,
TMEM216, TMEM222, TMEM242, TMEM248, TMEM258, TMEM259, TMEM39A, TMEM39B, TMEM43, TMEM50A, TMEM54, TMEM60, TMEM62, TMEM86B, TMEM87A, TMEM94, TMEM9B, TMPO, TMPPE, TMSB10, TMTC2, TMX1, TMX3, TNC, TNFAIP1,
TNFAIP3, TNFRSF10B, TNFRSF10D, TNFRSF21, TNFSF10, TNKS, TNNT1, TNPO2, TNRC18, TNRC6A, TNRC6C, TOB1, TOB2, TOLLIP, TOM1L1, TOMM20, TOMM22, TOMM34, TOMM6, TOPORS, TOR1A, TOR1AIP1, TP53BP2, TP53INP1, TP53RK,
TPI1, TPM2, TPX2, TRAFD1, TRAM1L1, TRAP1, TRAPPC1, TRAPPC3, TRIB1, TRIB3, TRIM11, TRIM14, TRIM25, TRIM26, TRIM28, TRIM33, TRIM38, TRIM39, TRIM41, TRIM5, TRIM56, TRIM59, TRIM8, TRIOBP, TRIP10,
TRIP11, TRIP12, TRIR, TRMT10B, TRMT10C, TRMT1L, TRMT5, TRPM4, TRRAP, TSC1, TSC2, TSLIG2, TSLIG3A, TSNAX, TSPAN17, TSPAN5, TSPOAP1, TSPYL1, TSPYL2, TST, TTC1, TTC3, TTC33, TTC39A, TTC39C,
TTC4, TTF2, TTI2, TTK, TTLL11, TTLL4, TUBA1C, TUBB, TUBB2A, TUFM, TULP3, TULP4, TWNK, TXNDC12, TXNDC9, TXNIP, TXNL1, TXNRD1, TYK2, TYW2, U2AF2, UAP1L1, UBA1, UBA52, UBALD2,
UBC, UBE2D1, UBE2D3, UBE2E3, UBE2G1, UBE2H, UBE2I, UBE2O, UBE2Q1, UBE2Q2, UBE2R2, UBE2S, UBE2V2, UBE2Z, UBE3B, UBFD1, UBN1, UBQLN4, UBR7, UBTF, UBXN4, UBXN7, UCK2, UFC1, UGDH,
UHRF1, UIMC1, ULK1, ULK3, UNC13B, UNG, UNK, UNKL, UPF1, UQCR11, UQCRB, UQCRC1, UQCRQ, URB2, USE1, USF1, USF2, USF3, USO1, USP1, USP10, USP19, USP2, USP20, USP22,
USP3, USP5, USP6NL, USP7, UTP3, UTP4, UVSSA, VAMP4, VAMP7, VARS1, VARS2, VAV2, VCL, VEGFA, VEZF1, VHL, VHLL, VIM, VKORC1L1, VLDLR, VMA12, VMP1, VPS13B, VPS26A, VPS26C,
VPS35, VPS39, VPS4A, VPS8, VWA3A, WAC, WAPL, WASF2, WDFY3, WDR12, WDR26, WDR33, WDR43, WDR45B, WDR47, WDR53, WDR55, WDR59, WDR6, WDR74, WDR75, WDR76, WDR81, WDR82, WDR83,
WDR90, WFS1, WIPF2, WIPI2, WIZ, WNK1, WNK2, WRAP53, WRAP73, WRN, WSB2, XKR6, XPC, XPNPEP1, XPO1, XPO4, XPO7, XPOT, XRCC2, XRCC3, YAP1, YARS1, YARS2, YBX2, YES1,
YIPF1, YJU2, YKT6, YME1L1, YTHDC1, YTHDC2, YTHDF3, YWHAB, YWHAG, YWHAQ, ZBED5, ZBTB1, ZBTB10, ZBTB12, ZBTB37, ZBTB38, ZBTB39, ZBTB5, ZBTB7A, ZBTB7B, ZC2HC1A, ZC3H12A, ZC3H13, ZC3H15, ZC3H4,
ZC3H7B, ZC3HAV1, ZC3HAV1L, ZCCHC14, ZCCHC24, ZDHHC20, ZDHHC7, ZDHHC9, ZFHX2, ZFHX4, ZFP36, ZFP36L2, ZFPM1, ZFR, ZFYVE21, ZFYVE26, ZGPAT, ZGRF1, ZHX3, ZIC3, ZIC5, ZKSCAN1, ZKSCAN2, ZMAT2, ZMIZ2,
ZMYND8, ZNF107, ZNF12, ZNF121, ZNF124, ZNF142, ZNF146, ZNF17, ZNF202, ZNF217, ZNF219, ZNF24, ZNF250, ZNF268, ZNF28, ZNF292, ZNF316, ZNF335, ZNF337, ZNF384, ZNF410, ZNF431, ZNF469, ZNF473, ZNF483,
ZNF490, ZNF496, ZNF503, ZNF511, ZNF512, ZNF512B, ZNF516, ZNF567, ZNF594, ZNF598, ZNF606, ZNF608, ZNF609, ZNF611, ZNF616, ZNF618, ZNF622, ZNF627, ZNF628, ZNF629, ZNF641, ZNF652, ZNF664, ZNF675, ZNF677,
ZNF680, ZNF697, ZNF700, ZNF703, ZNF706, ZNF718, ZNF721, ZNF746, ZNF764, ZNF768, ZNF800, ZNF816, ZNF821, ZNF84, ZNF85, ZNF91, ZNFX1, ZNRF3, ZRANB2, ZSCAN29, ZSCAN32, ZSCAN9, ZSWIM1, ZSWIM4, ZSWIM8,
ZW10, ZWILCH, ZWINT

Targets supported by PAR-CLIP, qCLASH (7):
CEBPZ, ZFAND3, GTF3A, LAMC1, MT-ND2, MT-CO1, SESN1

Targets supported by qCLASH (4):
- C2orf66 (chromosome 2 open reading frame 66)
- NFE2L3 (NFE2 like bZIP transcription factor 3)
- SLC35F5 (solute carrier family 35 member F5)
- UTP11 (UTP11 small subunit processome component)
